Gene set: EGR1-20690147-ERYTHROLEUKEMIA-HUMAN (part 1 of 2)
Species: Homo sapiens
Database: Harmonizome dataset ChEA Transcription Factor Binding Site Profiles
Study: PMID:20690147
Set type: transcription factor binding site profile
Association: gene-transcription factor binding site profile associations from low-throughput or high-throughput transcription factor functional studies
Measurement: association by data aggregation

Genes (5969):
BCAM, ANTXR1, RNF126, ARMC10, ZNF510, OLFM3, AMOTL1, ECI1, PTK2, FAM81A, SNX27, PPP1R11, OR10H1, IL4I1, VANGL2, SOX9, TRIP10, CDKN2D, POLR3B, MIER1, PDS5A, FBXL14, LHX2, BRIP1, CCND1,
KCNK12, MAP2K7, EFNB3, WDR1, NDST2, KDM1B, RIMS4, HMOX2, PCSK6, ABCG4, HIC2, SNX12, NUAK2, NXPH4, MAP1S, TMEM132E, KCNQ1, GRINA, PIP5KL1, BLMH, INTS11, YBEY, GADD45B, SNURF, CD248,
EP400, LRP3, ANKRD17, DENND3, CDC5L, CNNM3, R3HDM4, BMERB1, NRTN, PNPLA5, CBR3, AHSP, ADRA2A, PGM3, POGK, DNAH2, AOPEP, DSCAM, BLK, FOXD3, TUBB2B, LHFPL4, MAP7, PARP8, S100A3,
CACNG3, PYHIN1, MUC1, VSTM2L, VILL, COL9A1, GALNT10, POLG, SUGCT, RND3, FBP2, QTRT1, USP49, CCDC106, ERGIC3, MBP, KANK3, DNAH9, ANK1, SOX8, RCOR1, PRPF3, LTBP3, TIMP2, SCAMP4,
ACTR3, CYP4B1, DNAAF11, MICAL1, GBA2, CNTNAP1, SLC44A5, CDCA4, AP1AR, TNNI3, HEYL, ZNF804A, MEF2D, CIRBP, EVX1, ELOF1, USP51, SIRAL1, ATP6V0C, SDK1, DTNB, LRP5, PPP3R1, MGAT4C, COTL1,
BTN2A2, RIN3, PYM1, ACOT11, VAT1, ZSCAN10, JPH3, FOXP1, ZNF358, BORCS7, UTP3, HACD1, FOXC1, ROR2, MGAT5B, RELN, ADA, CDT1, PNPLA2, KLHDC4, ZNF512B, CEP112, ADTRP, BCAT2, RUVBL2,
SPSB1, KCTD1, ZYG11B, UBE2B, ACTL8, ZZZ3, GCNT4, SCTR, FKBP5, AGA, L3MBTL1, DAND5, STEAP4, DNALI1, COXFA4, NXPH3, MAFA, PHF2, KIRREL2, SORCS2, HMGA1, CYP11B2, FOXP4, ABI2, DBNL,
GRB10, LINC02905, TMEM205, NRBP2, GABARAP, ADCY8, E2F5, NUCKS1, MAPK3, IRGC, CHRM1, TRIM44, SP100, CA5A, METTL25, TAF6L, GPR37L1, CTU1, SPIRE1, GPR107, CTCF, CDK9, DBN1, CHD5, TADA3,
PHLDA2, REL, NKD1, RYR1, PIP, KCND3, NAMPT, EIF3K, DBNDD2, PRKCSH, RAB39A, FBXL6, XXYLT1, RSPH1, PARM1, RASA2, RILP, ATP6V0A1, PCGF2, CLSTN3, GCLM, RBM14, ZNF205, SLC33A2, APH1A,
JUND, TAC1, MPP1, ABHD8, MLC1, PPP4C, KLF3, ZNF574, KLK4, CUL4B, GGH, EGFL8, CACNA1A, MYO18A, LGI3, RUNX1, AMZ2, MIS18A, ZNF517, SLC8B1, ABCB1, VIPR2, LCMT1, SPI1, GNG7,
DSTN, LYPD3, SCRT1, CCT4, HYAL2, PIM3, PPP1R3F, KRCC1, FGF18, MBD3, FGFR1, ORC4, RPRML, RENBP, ZNF704, KRT38, NFRKB, RASGRF1, FRS3, SNAI1, IQSEC3, TM7SF2, ANXA3, ARC, SYPL1,
TUBB3, TCFL5, MAPK8IP3, SEC22B, HOXC6, ELF2, FGF8, CELF6, DNAH5, SPAG7, U2AF2, IRAK2, LIMS2, PPP1R1B, MGAT4B, MEIS1, PPP3CA, PURA, CRYGN, ZNF514, KCTD15, PHF19, ZNF319, CCDC78, SYNDIG1,
PTBP2, TNNI1, STX3, CORO1C, CHD1L, VPS4A, CCDC177, ITPKA, ARTN, RHOQ, PSD, PPP2R5A, PBX2, TAC4, LMO2, CES5A, FSTL4, IMMP2L, PHLPP1, F7, EIF3B, PNCK, RPL10, COL1A1, METTL25B,
LAMC1, PLXNA1, CRYAA, MRPL51, PMFBP1, TUFM, ERGIC1, THAP2, KCNJ9, CARNMT1, SCNN1D, GTF2IRD1, ANKRD11, CLK2, HPCAL4, BANF2, CHRM2, TMX4, TBX15, PIEZO2, NKTR, ANO8, GGT7, GPT2, FYCO1,
SCARF2, CISD2, GTPBP2, CMTM6, DLGAP4, PCBP1, TRIM39, SLC39A14, XPO5, NHSL3, SDF4, GLYCTK, TESMIN, CLPB, RBM39, ADD1, NRIP2, ROR1, PFN4, RARRES2, UPK3B, LINC00575, CENPO, JAK3, CAPNS1,
DDX50, SP3, TBC1D1, EXOC6, IGF2BP3, IL6ST, PLEKHG3, UBXN11, SIN3B, TCF4, NACC1, LRFN3, WDTC1, GLDC, PCNT, MARK3, ELMOD1, COX5A, SOHLH1, FAM222B, UBE2M, GPR6, SOX21, AHNAK, PRDX1,
S100A4, DACT3, MPV17L2, ZNF385A, KCNIP4, GYS2, GLP1R, LBH, CPQ, TAS2R40, WDCP, RTN4RL2, RPL28, SERPINA13P, SLC34A3, HOXB2, CFB, CYP46A1, HECTD3, TRAPPC14, FBXO17, NUDT21, CACNB4, TRAF2, KLF14,
GIT1, ZNF584, BICDL1, LMNA, INCENP, DCANP1, SDC2, GAS2L1, CSNK2A2, RETSAT, CCDC57, SETX, GPR137B, RAB26, THRA, NOL6, TULP4, CDC42EP4, PTPN3, VPS13B, SLC24A3, CELF3, PACSIN2, RBMXL1, IMPDH1,
PPP2R1B, ADAMTS3, ADGRD1, NEUROG2, ARHGAP12, CLBA1, GCK, MNMIP1, DNAH3, METTL16, WDR59, UTP14A, NCOA3, NUTF2, PTGER3, AFF3, ZFPM1, NEUROG1, FLJ45079, POU4F3, HMGN2, PRKD3, PLXNA3, COPS9, SLC32A1,
EXOC3L1, NCAPH, SYDE1, TOX2, LRCH1, GSDMC, CFAP263, C9orf72, PPARG, MPG, POLR1E, GPR84, BRD2, NSDHL, TRNAU1AP, CRLF1, ARHGAP21, MARCHF10, STRN, PLEC, HAPLN3, DNAJC4, ETV6, OSBPL6, SAPCD2,
TSEN54, KCNF1, TMEM143, OTUD5, MFN2, WDR18, LINGO1, NFYC, KLF1, NDRG4, PAQR5, TRAPPC6A, AGBL4, RBKS, NCLN, COL26A1, TBC1D21, MADD, CHAT, BRF1, SBK1, PXN, CPM, GPC5, TAS1R2,
CARM1, TGFB1I1, NQO1, NT5DC3, RS1, IGFBP6, ZNF284, NHLH2, SSH2, INTS6, SMCP, MYL5, MGAT5, STAG3, STMN3, MEAF6, PHGDH, ITGAV, ADAMTS14, HSPG2, RPH3AL, CEP85, FRMD6, MYLIP, CCNT1,
GBX2, MAN1A1, DDX4, SLC6A6, B3GAT3, MACROD1, SH2D3C, PHIP, BAIAP2, ADGRG1, ECD, AP3M2, CYP4F3, ATOSB, TNFSF9, CLCA4, ANO10, STK32B, TGFB1, XRCC3, DCAF6, ZNF771, ZNF189, GGN, NCOR2,
R3HDM2, PNPLA8, NPC1, C6orf89, ARHGEF26, BCKDK, GSG1L, PUS3, DMTF1, LAMA5, ZNF585B, LIFR, GSN, DDX6, ZFPM2, WNK2, PRELID3A, MRPS6, RTN4R, CLCF1, BRME1, TSNAXIP1, B3GNT2, SLIT2, MNT,
NHEJ1, ITPR2, HMGA2, UPF3A, TGM4, GNPNAT1, FASTKD4, EHBP1, XRCC1, RNF166, COPS7B, RBM7, HECTD2, ZDHHC9, PRDM12, CHST9, TPT1, LY6G5C, RHOT2, GJC1, GRIK1, VARS1, UBE2D2, FEM1C, GPR25,
MRAP2, TRIB3, SLC7A4, RWDD3, STK26, ZP1, SP8, CHKA, CACNG2, TSSK2, ABHD12, ARHGAP6, KCNC3, GGCT, ATP5PF, BANP, ARL2, PTPN5, IGFBPL1, CHTF8, ZNF107, TNS2, DNAJB14, C8orf33, HLA-F,
REEP3, RBSN, DCUN1D4, IL7R, CREBL2, SIRT3, ZC3HAV1, LDLRAD4, YES1, TBX21, EHD4, UBE2E1, PTGER1, PANK2, NLGN3, USH1G, TBC1D9B, FUT4, GHR, PIMREG, LIG3, ORAI2, SMURF2, C2CD5, MINAR1,
BTBD6, CCDC81, EBI3, TMCO4, SLC35D4, COQ8B, CCN1, CD63, APOA1, GANAB, OR10C1, TMEM105, MATCAP2, XRCC2, CACNB3, C1QL4, IDUA, TPCN1, RBM6, H1-10-AS1, CTSD, DUOX1, IL5, HOXB4, UBL4B,
POLE3, SLC2A1, POU3F2, DOHH, DNAJC2, GUCY1A2, TRAPPC3, LRRC75B, CFDP1, SOX1, EMID1, SUSD4, ZNF672, ANKRD45, LAMA1, BZW2, PLK3, CCDC82, HR, CIMAP1D, TDG, PRKCQ, IGF2, INSIG1, HDAC10,
PTCRA, CST3, GNAI2, BICRA, TENT5A, FAXC, ABCG1, ENTPD4, PPP2R5D, SIRT2, PIK3CD, ZNF608, ARPC1B, RASGEF1B, SHCBP1L, KCNC1, MARVELD3, BRDT, ANKLE1, SNTB1, TSPEAR, ADD2, KMT2E, PAQR9, ERN1,
SS18L1, FHOD1, ADD3, ZBTB43, FOXA2, GRB7, CTBS, NOS1AP, CLIC5, NFIX, TNNC2, PPL, SYNGR1, SLC25A42, SZT2, EFNA2, TNFRSF18, CNOT6L, ITPR1, GRK5, TNIP2, HSF4, GLDN, PNRC1, DRAXIN,
RUFY2, YAF2, YPEL5, UBFD1, LZTS3, CMAS, LRP1, ATP5MJ, VPS28, MARK4, PADI4, SCN4B, NECTIN4, P2RX6, ZNF488, RAB43, ZFAND3, AR, ADRA2C, RAB40C, DNM1, PTPRN2, B3GALT4, KL, DMPK,
HAUS2, CELF2, MAS1, GAB4, NBN, PCGF3, ACOT7, CACNA1D, MLST8, IMPDH2, KLHL22, DPH6, FNDC11, NIPSNAP1, PLEKHJ1, PRR5, SLC25A5, SMARCD2, FZD2, EPB41L4A, RACK1, FBXL13, CZIB, UBAC1, WDR86,
SIGLEC5, FLJ16124, PIDD1, ARK2C, C21orf58, ZAR1, JARID2, ALS2CL, NR1D2, HADHB, CAPN5, CILP, MAK16, MAML2, GIPR, KCNG1, TDRD5, ITGA5, NR2F2, KDM2B, GDF7, PDZD2, PRKAA1, CAMKK1, TNFRSF8,
SLC60A1, IDE, ZNF784, MOSPD3, TTYH3, ABHD16B, CTNNBIP1, PTH1R, KCNIP3, PTPN1, KCNA7, EIPR1, NEDD4L, VPS37C, KCNAB1, SEMA4A, KLHL8, HAGHL, TRAPPC12, PLCH2, RHBDF1, SS18L2, SFMBT2, HSD11B2, ZFTRAF1,
LRGUK, GGPS1, NUP153, GNAZ, ELL, SMAD3, SLC16A5, NCAN, FLJ45248, ANKRD16, MAGEA11, RBBP8, USP7, ZCCHC12, EFHB, MAN1C1, SLIT3, MUC17, P2RY6, IRAK1BP1, BOK, TIMM8A, USP25, SENP6, FBLN1,
RFX4, ASIC1, ANO2, CEND1, TMEM158, CNOT4, FAF1, SASH1, KIAA0753, ZMYM1, FBN3, ADAP1, LSG1, CSNK2B, CRAT, RASGRP2, CUL3, PPP2CB, ZBTB9, SERTAD4, BDKRB1, HNRNPUL1, RNF157, CCDC33, PDXK,
DIDO1, FAM117A, MIGA2, MAPK13, LDLRAD3, LGTN, FBXO7, SENP7, INAVA, FOXE3, BBLN, FNBP1L, POLD1, CPNE4, STX1B, ARL6IP4, IRS4, NRG3, GPR150, P2RY4, PRKAG2, KANK4, SIX5, CTBP1, IDH1,
MCM6, PRKAR1A, CD82, TCF12, AP2B1, BRSK2, LRRC14, MTHFR, SAP30, CNKSR2, BEST1, FOXD2, S100A10, MMAB, CUL9, SCLY, UHRF1, GALNT13, RYR3, OAF, KLHL17, CNOT11, ZNF24, E2F3, TMEM134,
AGAP2, ADGRF1, INSIG2, MTPN, ATG2B, GGTLC2, MAP3K14, TMCC2, SH3PXD2A, REPIN1, IGF1R, RTN3, PRIMA1, RAD50, STXBP3, UCK1, C19orf53, KBTBD4, CERS1, C1orf210, NIP7, TAFAZZIN, TMEM187, FOXK2, KDM2A,
MCC, SSR1, OPTC, CSTB, SNUPN, TMEM161B, MX1, SLC6A18, PALD1, TBL3, MAP1LC3A, GSK3A, MACROH2A2, EIF3A, ELL3, GOLGA7, MELTF, UBP1, KCNT1, SLC37A1, RIMS3, KCTD9, ZBTB2, SCRT2, EGR1,
MOAP1, STAT5B, SFMBT1, TERF2IP, BTNL9, AP3B2, DPF1, SGMS1, IRF4, THAP12, EPHB6, MED26, CCDC42, PGAM5, IL15RA, MACF1, CYS1, IRX2, TNXB, DIPK1A, MATR3, LCN9, PRKRIP1, ASXL2, PPP1R27,
PHF13, COPZ2, SLC24A4, LPAR5, LIG1, CALB2, CAPN12, BAZ2B, TMEM60, EBF1, BAHD1, DDX41, CNTNAP2, MLYCD, ARHGEF1, DLGAP2, BICD1, FANK1, ANKMY2, MYO3B, MPHOSPH9, ARHGAP8, TCERG1L, RBX1, ALX4,
OTOF, ETV2, AGAP3, CRYBG2, RABL6, ZNF444, MAD2L2, IL17D, GAB2, PSEN2, EMP3, GPC6, EIF1, ZNF524, S100PBP, TNFAIP2, SKI, CACNA1H, DRD2, RNF213, GFI1B, HDGFL3, DYRK2, FZD8, FAM24B,
SLC19A1, CTRL, ETV5, NAT9, PHAF1, PKP4, PPEF2, KCNH2, SREBF2, SOX12, SLC22A23, CEP89, COG1, RANBP3, UBE2L6, CDKN2C, TENT5B, PARVA, MAP3K11, CCDC186, NHERF4, KCNS2, LGALS1, BNC1, SLC37A2,
HCRTR1, EFHD2, MDC1, ZNF641, FDX1, GTPBP10, CFAP184, RFTN1, HEY1, AGRN, CAMSAP1, MRAP, THTPA, ZAP70, MEMO1, H3-3A, CORO6, CD276, AP3D1, ERCC6, ERG, DAPK1, EYA3, ILRUN, PDZD4,
RHBDF2, SYMPK, LRBA, NRCAM, INPP1, FEZ2, MXD3, YIPF3, EDC4, ANKRD28, KLHL36, DIO3, LCN6, WIPI1, BPIFB6, LMF1, TNFRSF1A, NAA16, CA10, CDK12, TRADD, CASP3, LENG8, CHST14, ERI3,
TMEM25, DOCK5, RPS6KA2, SMCO4, TSPAN17, USP37, TNFRSF14, GOLM2, ZFP41, CA11, LAP3, ZEB1, COMP, ABCF1, OSGEP, STX17, NKD2, DMKN, CASZ1, RNH1, GNAQ, PPP1R9A, CAMK2G, ARMC2, RHPN1,
DUS2, LPIN2, DCAF13, DDX31, ADHFE1, MYBPC3, ACAA2, CELF4, ERMARD, ADRM1, SKOR2, NSMAF, BATF3, RTKN, TLR5, SIRT1, UGT2B7, ITPKC, FOXB2, BRICD5, ARVCF, SMARCC2, CLIP4, AUH, GSE1,
TRIP6, KLHL13, SLC7A8, SNAP47, KLF13, NT5C2, CHRNB4, CCL22, DENR, UBXN6, MOXD1, DENND2A, CAMK1D, IFNAR1, P4HTM, JAK1, ART5, ACADM, XKR6, PDGFA, KRT82, TP53INP2, ECE1, MATK, TRIM63,
ZMYM2, SZRD1, TXNDC16, SPATA32, CTRB2, ARMC5, PCSK9, TCF25, LPGAT1, ZBTB12, LMNTD2, TXLNG, RAB40B, BCL2, FAM219A, BYSL, SNX8, USP5, PSMB10, EIF4G1, TTC39C, SLC17A9, NRXN2, NUP58, SQLE,
ARPC5L, CHD6, RGSL1, CC2D1B, PPP1R9B, FDXR, ARHGEF12, CUZD1, NFATC2, SLC9A5, TMEM120A, YBX1, DOK5, PPP1R16B, ZNF276, EPAS1, BCAR3, HDHD5, F3, PDHA1, GPHN, MTMR8, RAD9A, KAT8, CALM1,
AGO3, PHF21B, GRM4, SHROOM1, ELAVL1, IMPA2, TSC22D2, NXNL2, MYO15A, CDK5R1, NPHP3, TIGD2, ZNF521, STRA13, ALDH3A2, CHID1, GFRA3, EFCAB13, SH3BGRL3, STIM2, SGCB, RNF182, TAF4, SEH1L, BPIFB1,
IGF2BP2, PCDH15, PTPN6, GSX2, OLFM2, PUF60, UBTF, IER2, IL3, RSPH3, UPF2, RAB31, TRIM71, POFUT2, DGKZ, ATP6V1G2, FGF22, CACNA1B, ACBD7, DPF3, GAN, ATXN7L1, NCDN, TMEM243, WDR88,
PPP1R21, MTHFD2L, KCNIP2, WASH2P, TMEM259, ASTN2, SUZ12, METRNL, AADAT, CPNE7, CLMN, VANGL1, MTCP1, ADAR, ZIC2, MVB12B, TMEM94, CHRM4, F8, UMODL1, ZNF592, CACNA2D1, PCNX1, SND1, REV1,
PWP2, VASN, MAGI3, OTUD7A, SLC17A5, PVR, ARID4A, CTTN, DTX1, GNG10, VGLL4, JSRP1, PLEKHA4, ANKRD29, MDFI, CTDSPL, LOC400707, ANO1, EIF4E2, AHCY, PROSER2, IKZF1, KLK15, TRAF5, ZNF280C,
MT1DP, ZNF789, NCR2, ARHGEF4, MRC2, MAU2, EXOC3L4, SEMA6B, FBLN2, CNOT12, HSPB2, CLDN9, ALLC, NFE2L1, ERVFRD-1, LPCAT1, AP1S1, BRSK1, TRPM6, TMEM63C, KLF16, IQSEC1, TFEB, ME1, SACK1F,
MPL, ADRA1D, SLAMF7, ATP1A1, HIBADH, FBXW8, CHST11, FCHSD2, PRR7, PACSIN1, HOXD9, DENND4A, YWHAG, RPL29, NCS1, PRPSAP2, TMEM184B, RSBN1L, TRIM15, RNF43, CEP170, ACTR8, RAB6B, PCBD1, DIXDC1,
ARHGEF7, UBASH3B, APP, RSPH14, RNF139, WDR90, B3GNT4, TSC22D1, INF2, GRAP2, ADAMTS16, MOCS2, ZCCHC9, ACTN4, SEC24D, MLLT10, MYO1G, IRAK3, CSRNP1, UBC, RARG, ARMC12, ZHX2, ADARB2, TTC4,
PRSS36, CCDC180, KCNJ5-AS1, C1orf105, CTNNB1, NMRK1, TNIK, ARHGEF16, RAB20, SFPQ, PLIN5, NECAB3, SLC25A25, SOX13, PRKAR2B, EXT1, MTMR12, MORN3, BLCAP, CEP170B, JAG2, METAP1D, PCBD2, FKBP8, MBD6,
AEBP2, BCL11B, PLXND1, SIPA1, MKNK2, TBL1XR1, RASSF3, ULK1, OSCAR, GATA5, TBC1D10C, SH3BGR, CLNS1A, RNF19A, INTS15, FZD4, PPP1R7, TNIP1, MATN1, KCNQ5, GGA1, ALPK3, MIR7-3HG, SERGEF, SOCS5,
CTCFL, ANKRD35, ATL2, ZDHHC14, ALKBH4, BCL2L1, H3-4, EHD1, BMAL1, USP1, HERC2, TPPP, PHOSPHO1, MORF4L1, NRN1, PUS1, RPS6KA4, SLC35E1, KIF5C, MACIR, SSB, ATP6V1C1, PTGDR, JADE2, NIPAL2,
TENT5C, C6orf62, TSN, ADCK2, SERAC1, UBE3D, EPHB2, ATMIN, CHFR, ATF6B, SYNC, SOCS3, CDKN1A, COLGALT2, MAFG, PTGDS, SRSF9, ZNF565, SNAPC2, CSNK1D, NIPBL, RAPH1, RAB2B, RRAD, SLC25A34,
DYRK1A, PTK7, HSP90AB1, VPS35, IQCE, SAMD1, PAK4, CEP72, ACACA, ALK, ARRDC2, CLDN3, TONSL, CALU, IL4R, MYL10, YWHAZ, BARX1, ERO1A, RBCK1, SOX7, MCF2L2, EFNA1, NFIL3, DHX16,
RNF121, FAM174C, RAN, CBLN1, XPO6, ACAP3, RPL8, HAS3, ZNF114, STAG2, RBL2, MEA1, NUMA1, CROT, SLC8A3, RAB3GAP1, TMEM41B, LHPP, IRAG1, PIGQ, VCAN, HSPBP1, EDAR, STARD8, NTN1,
PPARGC1B, FSD1, ZNF385B, MAFF, PCBP3, STKLD1, EPPK1, BCL6, CITED1, SPACA3, CCDC116, PRTN3, ARHGAP15, TRIM24, GABARAPL2, MED6, LMBR1, C10orf71, TBC1D16, COA6, BRD9, LYPD6, LCN10, TIMM44, PELI2,
SIK2, EFHD1, RAB11FIP4, PICALM, CFAP161, SLC9C2, P3H1, TUBGCP2, SAMD13, TXNDC5, FOSL1, KMT5C, ST3GAL2, CDK15, NSD2, MRPS30, KLHDC2, ZBTB6, SRSF11, TAOK3, UBE2L3, H6PD, RCC2, AKT1, SPG7,
WNT7B, DAPK3, RUNDC3B, DFFB, GNAL, BRWD1, CTTNBP2NL, KIAA1191, LTAP1, KCNK9, HSPA14, DISP2, FAM234A, TAOK2, TERF2, FOXF2, UBE2Q2, EAF1, POU3F1, SBSN, C6orf120, TTYH1, DPEP1, COX6B2, SEMA4B,
PDIA6, PLAGL2, BAIAP2L1, WRAP73, STAC3, GPBP1, ATG4C, PANX2, ERC2, DDX5, NAV2, MIER3, CSF2, PRDM16, CLCN7, FOXA3, BNIP3L, PEAK3, SPG21, CCNI, KCND2, IFNGR1, GTF2B, WDFY2, AGO2,
KAT6A, CDC37, SRRM1, CHRAC1, ARHGAP22, HOXD4, SERPIND1, CREB3L2, SDS, RPS6KA5, TLCD1, ATP6V0A2, TRPM5, TPRN, DUSP2, KLHL14, ING5, TBX4, TRRAP, SAMD14, CDH12, PC, CABP7, KBTBD7, RAP2C,
CALD1, S1PR5, ING1, STAU1, SMAD6, MYO1C, WWOX, EZH1, KLHL15, RSU1, PIGG, ERBB2, MXI1, PSKH1, TJP2, PRKCZ, PTMA, RAB36, ARID3A, DHX35, KLC2, PCDH1, BBC3, PBX4, CACFD1,
TMC4, MRGBP, B3GNT3, UNKL, SLX9, NTF4, SNCB, RHOV, EIF5A, ARHGEF10L, RCOR2, YPEL2, GRIK4, KIF3B, LMOD1, FUS, ZNF691, SIN3A, ADCY9, ZNF250, GALT, PPP1R2, DPH7, FZD6, ISYNA1,
FBXO25, SYT5, RASSF8, TRIM37, HSP90B1, ZNF618, MSI2, KCNJ12, NIN, SNX11, IGSF21, C1QL3, NOTCH2, PILRB, GREB1L, TANK, TTC12, RPS6KA3, HOOK2, SNAP29, TERT, PLEKHG2, TACR3, PTPN11, KLHL26,
CUX2, NOM1, SCFD2, AP2A2, ID4, CDK10, C1QL2, SLC75A1, GALNT2, ZBTB18, CCDC171, MRPS24, ZDHHC19, B4GALT7, SGSH, CEP250, SPATC1L, TFAP2D, ABL1, CYYR1, CHAD, BTRC, FAIM, YPEL3, HNRNPA0,
SCARB1, SOX5, BIRC5, GEMIN7, EMILIN1, CAMK2A, KCNA10, MMP8, ARHGAP10, RAB8B, SLC17A8, CHMP1A, HID1, SCD, CLDND1, FBXL18, NRBP1, MAFK, GM2A, FAM114A1, PTCH2, TTC3, NETO1, KBTBD2, GCLC,
TTC22, SNTB2, GPRIN2, TYR, MEX3D, STIM1, TBX5, NENF, NEK6, GJA3, CEP43, FAM53B, LRRC75A, CLSPN, PKNOX1, PEX14, RGS3, DNAJC21, AKR1A1, SOD1, ZNF707, PAQR7, TSC2, SCN8A, FASN,
SACK1C, THBS1, BARHL1, BACH2, DLG5, PPP2R3A, TSPYL1, MEAK7, CEACAM5, BARX2, KRT8, FGFR4, RTBDN, TBC1D22B, SIK1, ICAM3, ITGA9, IKBKE, KCNN3, ENTPD8, PRCP, ANO7, SANBR, GTPBP3, FURIN,
STUM, TPM2, GARS1, NABP1, ARRB2, TACC1, RCSD1, PREX1, USB1, FOXN1, SPIRE2, MAN1A2, DLGAP1, ST8SIA1, SCNN1B, LRP8, SELENBP1, CPA4, GALNT6, SEMA6C, BAIAP3, HSPA1A, KLF12, SH3TC1, ADAMTS12,
IL6R, POLR2G, PIGU, SNRPN, MCF2L, HECTD4, RYK, NAGS, FIGN, OLIG1, PLXDC1, AP2A1, FAR1, MAN2B1, SCRN1, PLD3, GPR88, PDLIM7, PLEKHA8, CDC14A, GOLIM4, WNK1, PKP3, SLC10A7, GALNT14,
ANKRD26, ZNF557, TRIM67, CYGB, SNN, RDH10, RAMP3, ADAMTS2, HECTD1, LONP2, WDR20, CERK, RHBDD2, TJAP1, ALDH1B1, EVI5L, TP53BP2, ADNP2, TMEM141, UNC45B, WNT9A, TDRD6, GAS6, ACO1, CLDN14,
MYD88, EDEM1, OTUD6A, SRMS, ZNFX1, ZP4, SULF1, EXPH5, IDI1, RPL3L, CRELD2, KSR1, SLC6A3, SLITRK3, MRPL55, EMILIN3, APOC3, FHL3, CTNNA1, SYN1, TBC1D10A, AXIN2, MLF2, PRR14, ACRBP,
ZFP36, ELAPOR1, ASTN1, RELB, PACSIN3, ZNF780A, TMEM150A, EBF3, GABBR2, SLC1A4, CCDC107, ALDH5A1, ZC3H12A, MYO16, TTLL10, DAZAP2, HYOU1, ARB2A, CAMKMT, KLK14, GATA4, RNF144A, CORO2B, ATP11B, SPTBN2,
ZNF354B, PDCD6, DROSHA, TMEM119, QSER1, GRIN2C, TRIM62, RASSF5, TSPAN5, WDR48, FIBCD1, TRIP13, IRX3, LHX3, S100A13, OTX1, TMEM69, C9orf163, C21orf91, FERD3L, SOS1, ARHGEF10, GRIK3, PBXIP1, VAV3,
ACSBG2, ZFP1, HHEX, STARD7, NCOA2, CLEC3B, FBXW11, PODXL, LBR, TSKS, ADAMTSL4, MFRP, RREB1, SGCA, MEST, ANP32E, ERN2, UBAP2, PCDH7, GMFG, TOLLIP, SURF2, ATP1B1, RYR2, NME3,
SDC3, FOXN3, KLF6, FYN, CACNA2D4, EHMT2, SOX18, ATF1, CDH23, EPN3, UAP1L1, ATP6V1C2, LIMS1, AK8, MRPL27, CNGB1, IL32, ASS1, CACNA1I, NDFIP2, TMEM91, OTUD4, CYBA, MGAT3, CHAF1A,
RASA3, PDCD1, PDK3, MMP9, POMT1, AKAP12, DUSP3, LRCH4, IRF2, FBXO31, MAPK10, PLEKHO2, STX2, CLN6, PACRG, NOG, EPS15, PPY, SLC38A3, ONECUT2, MOV10, QSOX2, PABPC1, CBFA2T3, RBMS1,
RASA1, RIC8A, ZNF595, PPP4R3A, SHROOM2, CHCHD3, CDH24, HUNK, IP6K3, CASD1, PPP1R16A, NADK, NDUFAF2, CASP2, KCNG4, NTNG2, CASP9, SLCO4A1, GOLT1A, OCA2, AKAP11, DUSP15, FASTK, SLC35A1, THYN1,
DMTN, CEBPB, DEPDC5, KIRREL3, ANTXR2, KBTBD11, OPHN1, TMEM117, DMXL1, HOOK3, ILF3, ID1, GCNT2, PCM1, LYPD5, FBXL16, PDPK1, RPL18, BHLHE40, C3orf22, ANKS1B, ZMPSTE24, VASP, CSAD, KLK13,
CCDC60, TRIOBP, CARD19, GRIN2D, GLI2, PGGHG, EPHB1, CFAP418, ADAMTS17, LY6G5B, PPP2R2C, KHSRP, TUBB2A, FKBPL, JOSD2, NRXN3, PTTG1IP, TMEM163, ATP4A, RPS24, SLC38A12, DRC7, PIM1, ROM1, ESRP2,
FRAT1, MAP1LC3B, CMBL, CSF1, VAMP3, BCAN, FLJ42258, RBPJL, NUP133, TRIM29, CHD7, GSC2, FAM135B, KIAA0513, A4GALT, NUP160, PPME1, UGT2B4, TAP1, FANCE, SLC9A3, CCDC8, SPN, FHOD3, PEX7,
DNAJC18, ZNF16, TMEM151A, SNX21, BAZ2A, RMC1, PTPRG, C19orf12, UVRAG, ILDR2, THRB, GFOD1, PKHD1, CLCN1, SERPINA5, ACTR1B, ARL4A, PARD6B, EEFSEC, RCCD1, SPATA2L, SARS2, ERBB4, RGS20, C6,
GNAS, UAP1, GPR12, NUDT14, ACE, WFIKKN1, DGCR8, RSPRY1, ZNF718, PALS2, SMC5, FADS3, TCF19, GPATCH8, SERPINE1, SLC22A3, NUDT16L1, TRIR, C22orf31, PPA1, PTP4A3, AMPD2, SPATC1, SYNJ2, NISCH,
DHDH, BSDC1, SNAP25, FAM3C, AMFR, IRF8, PDE4C, HABP4, GH2, ZNF23, UST, ZDHHC12, TMEM8B, UTS2R, TEX14, ALDH2, AFG3L2, CCT8L2, GPAM, PHACTR2, TLE5, CIBAR2, VPS13D, FBXO6, PRKRA,
SORCS3, HIRA, KCTD2, RALGAPA2, TDRD9, C19orf33, FAM241A, GPC1, DLX6, VEGFA, DCXR, RAB1A, CSMD1, ATAD2, PNPLA1, MTMR1, TRAM2, ABCC4, FAM163A, ELOVL1, HDAC11, FAM186B, HMGN1, ANKS1A, C1orf174,
TALDO1, PARD3, TAP2, NHERF2, SOCS2, THOP1, AKT3, ST14, HSF2BP, LPCAT2, COXFA4L2, FAM174A, SAMD10, SPTB, CREBBP, SPATA13, TOR1B, LUC7L, MRTO4, GATA6, ALG1, IFNL1, DENND1C, HNRNPL, SLC6A17,
DDX42, EBNA1BP2, SART1, KRT18, HOXD8, GPR15LG, TRAPPC8, LYNX1, GGT1, PNMT, DUSP14, PORCN, BCL7A, BEST2, CPNE9, SRXN1, DPP10, ITFG1, ANKMY1, GABARAPL1, TASP1, DAZAP1, CREB3L1, STX18, UCKL1,
C1QTNF8, DGKD, KIF19, SRD5A1, OSBPL2, RIOK3, MICOS13, RORA, RAC2, CRTAC1, CRIM1, RPL38, MSLNL, EXOC3L2, MRE11, BTG2, PROZ, RALY, STARD3, NTRK3, PXDC1, PITX1, COX5B, BSN, ATP6V0A4,
HSPA12B, TINAGL1, DNAAF5, FAM120A, UNC13D, MYL9, TIE1, PFKFB3, CA14, HDAC6, EMX1, MAN2A1, NQO2, PDE6B, XPR1, ABCD3, ERICH3, NAB2, PDLIM1, TUB, CADM4, RGS11, MTA1, ABCA13, HBP1,
ANKRD37, PPT2, AURKB, GDPD5, TNFAIP1, NADSYN1, BRAF, TLNRD1, SARM1, THOC6, MYBPC2, NR4A3, HPDL, GLIPR2, PRG2, FEZ1, IRF7, CFD, TUSC3, ZNF683, NUDT12, MPIG6B, RTF2, KCNQ2, NDUFB6,
SLC30A10, L3MBTL3, CACNG8, LAMC3, CDC42BPB, HDAC4, TEAD3, SSBP3, ARHGAP20, PRDM2, PPFIA3, PSIP1, SLCO5A1, STON2, MYL6B, DPP6, CPLX2, CNNM4, BMP8B, MICU1, LCN2, PHOX2A, PGD, EEIG1, TRA2B,
NTAQ1, MTRES1, SLC6A19, SP2, GAB1, EPHA10, TBC1D22A, GRAMD1A, SPDEF, GP2, DYNC2I1, TLE2, ZNF747, PHF10, RAB14, IER5L, VWC2, CTDSP2, GUK1, RFX3, ZFP36L2, KDM3A, FBLIM1, DEDD2, TTF2,
MYL3, STK3, DLL1, PISD, TMEM200B, ZNF212, ZAN, NDE1, SPTAN1, TOP2B, HOMER3, MIR1-1HG, GNL1, MYB, GFAP, USP21, NOCT, KCNMA1, MAPKBP1, C1orf87, HEATR3, TPGS1, INSR, ARL3, MGLL,
EPHA1, SIX3, SYT12, SPTBN5, LRRC47, GPLD1, CCM2L, ZFYVE28, ANKRD42, WNT1, BASP1, ADRB1, SHH, LDHD, SH3BP5L, PRKCI, FAT2, NDUFAF6, USP28, SALL2, ENO2, TMEM102, DKK3, TMEM14B, LRFN2,
PANK4, FXYD6, ALMS1, SMIM12, RHBDL1, HK1, MTCH1, SULF2, RPL3, NDUFV3, PPIE, LMNB1, GOT1, KPNA3, NRGN, FHIP2B, S100A7P3, LHX6, LIN7C, NOL3, OLFML2A, PTK2B, HCN3, FBXO21, MANEAL,
AHCYL1, TRUB2, SIAE, C5orf34, SLC16A9, ZNF74, FOXRED1, SRRT, LASP1, PHF21A, SPMIP8, CDK18, ZNF652, PHOX2B, RAB35, AKIRIN2, CMKLR1, SPOCK1, ZNF667, MRGPRE, CNEP1R1, LEF1, PRP4K, BNIP2, MLN,
CHDH, C2CD2L, WDR26, NKAIN4, ARL16, ZNF432, DMWD, PRMT1, ALPL, RICTOR, LMAN2, NBL1, PDE8B, IL10RA, SP4, AGTRAP, GLI4, NCR3, LHX4, ZC3H15, NOS3, DAGLB, MIB2, FAM111A, CASKIN1,
SH3KBP1, C3orf36, IKBIP, IL1R2, RXRG, INTS10, SLC28A1, APOLTP, COL18A1, CCDC92, ANGEL1, NUDT3, LPAR3, TCEA2, HIVEP1, GRK6, SLC39A3, TRARG1, TRIB1, INSM1, IGFBP2, SLF2, USP32, ASPSCR1, UBE2H,
PODXL2, L1TD1, JAKMIP1, HS3ST6, INHBC, NANOS1, GNAO1, CYP2R1, PPP1R26, IL17C, PTCHD1, AFF2, ADGRE5, ZNF202, SPECC1, HSF1, UBE3B, SDC4, DRC4, SALL3, LRRC2, NFKBIE, MIER2, NAIF1, SNAI2,
SH2B3, CHAF1B, BICD2, TPRG1L, HOXD3, WFDC2, DHCR7, ATAD3B, DIRAS1, STK40, ADCY3, SEC14L2, ATF3, KRT19, SLC16A6, ORAI1, XRN2, NPR3, SLC7A9, RIMBP2, SEC13, TSPAN4, ZNF503, PUM3, EMC2,
DBP, PLLP, FOXJ3, MRPL4, CTHRC1, ACTL6A, SSH1, GLRX2, NFAM1, XKR4, RNF207, HEXIM2, TGIF1, IGDCC4, COBL, KCTD12, STYXL1, ZNF280B, VTI1A, LINC00523, VOPP1, PLCD1, NKX3-1, KRT71, HIVEP2,
MAST2, NELFA, KCNK7, OSBPL8, PFKP, CRKL, DLC1, VDAC1, ZNF367, SRPRA, IL22RA1, ITGB3BP, WBP4, ZNF710, FZD9, NPM3, CALY, APLP2, LHB, SCYL1, SLC25A37, DPM2, NARS2, ADGRA1, EIF2AK1,
MED15, NPBWR1, ALKBH6, LURAP1, MRPS2, KDM4B, ATP2C2, SPAG9, YWHAB, PRR34, FGFRL1, DLD, AP3S2, KCNK15, CAPN7, PPP1R35, CD151, UQCC1, C10orf53, ADORA3, HOXD11, ADRA1B, FLT4, ZBTB16, IBA57,
NDRG2, CTSB, TELO2, ADGRG5, SRC, PBX3, IL13, SPRED3, HDGF, CHSY1, WT1, TGFBR3, CREB3L4, NDUFV2, IKBKB, YTHDF2, TMEM63A, KMT2D, CEP126, ST7, SIVA1, ZNF33B, DYNLL1, SELENOW, SH2D2A,
ADCK5, KDM5B, PRM2, TACR2, RAB11FIP5, CTRB1, ZDHHC18, TIFA, TIGD3, P3H4, NLE1, FLYWCH1, FANCA, CDON, LRRC61, GGT5, CIMAP1A, VAV2, PFKL, RMP64, ASZ1, ZDHHC1, ABCA12, ZNF580, GAD1,
ETFB, LGR6, PAK1, TBK1, STX5, RHCG, DAXX, JAML, CLCNKB, USP38, ATP1A3, MYEOV, ASCL2, SPAST, JRK, LIN37, SNRNP25, UVSSA, SMTN, WIPF1, PI4KA, ATP5ME, HROB, HERC3, ATXN3,
CDC23, EPHB4, SNX25, LENEP, KLHL21, ANXA6, IRX4, PAX7, TLL2, GIGYF1, NUCLEOLIN, YY1, GRHL1, IL27RA, SPRED2, BAG6, VPS37D, SCYL3, UTF1, LCORL, EMC8, RNPS1, CYP51A1, ACTL6B, WBP2,
CCDC6, LRRC74A, STK39, ZNF160, STK33, CEMIP2, CNDP2, DNAJB13, EEF1A1, NEB, BCR, ENPP7, SLC35E3, CPLX1, MAP3K10, ESRRA, MTHFSD, PTPRT, AXIN1, XYLT2, FAAP20, CHGA, PROCR, AKAP8L, MSI1,
DYNLL2, ZNF571, LDLR, CCHCR1, TMEM130, GNG5, POLRMT, SSBP2, TMUB1, RSPO1, SLC22A4, RGS8, ZC3H18, CXCL12, TSGA10IP, GALE, PDAP1, HPRT1, SRPK2, RABGAP1L, PYCR3, ANKRD6, ZNRF1, POLR2I, SLC39A4,
METRN, MLEC, ALAD, ITGAM, MFGE8, TK2, HPD, SLC6A9, STAC2, SLC2A9, BMX, CHRNA6, DHODH, SYT2, COL6A1, PPIL2, AVL9, SLC35E4, PTPRS, EDN3, SORL1, FMN2, PRDM11, DUSP22, SMAD2,
OGFRL1, SIM2, CELSR1, ADAMTSL3, OSBPL7, SLC25A13, SPOCD1, PDE3A, HELZ2, NR1H2, LSM5, BHLHE41, MAF, ALG2, POP7, LY6D, FAM78A, MTNR1A, SAXO5, BMP7, ATP9A, KANK2, SMARCD3, SIRPA, PTPRU
